AATF (apoptosis antagonizing transcription factor)
Homo sapiens, TransmiR v3, ChIP-seq

Level 1: binding at a predicted promoter (2):
- hsa-mir-10396a
- hsa-mir-3648-2
